# LINC02239

Organism: Homo sapiens
Source: Enrichr library lncHUB lncRNA Co-Expression
Set type: genes whose expression correlates most with the named gene across public RNA-seq samples
Resource: https://amp.pharm.mssm.edu/lnchub/

Genes (100):
ADCY2 ADCY8 ADCYAP1R1 AHCYL1 ALDOC AMER2 APBA2 APC APC2 ATAT1 B3GAT2 BCAN BTBD17 CACNG7 CASTOR3P CDH10 CDH20 CLIP2 CTNND2 DAAM2 DCLK2 DENND5A DISP3 DTNA FAM168A
FAM181B FEZ1 FMN2 FRMD5 FRMPD3 FUT9 FXYD6 GALNT13 GFAP GPM6A GPM6B GPR75 GPRC5B GRIA3 GRIA4 GRIK4 HEPACAM HEPN1 IL17D IQCK JAM2 KCNA6 KCNJ10 KCNN3 KIF1B
KIF21B KLHL32 LIX1 LUZP2 MGAT4D MIR9-1HG MLC1 MTSS2 NCAM1 NDRG2 NEBL NKAIN4 NLGN2 NTRK2 OGFRL1 OLIG1 OLIG2 OPHN1 PCDH15 PCDHGA10 PCDHGA3 PCDHGA5 PCDHGB5 PCDHGB7 PCYT1B
PEA15 PHYHIPL PPP2R2B PURG QKI RAB41 RFTN2 RFX4 RGMA RND2 SALL2 SCD5 SEPTIN3 SLC1A3 SLC25A53 SMIM45 SMOC1 SNN SOX2 TCF12 THRA TSC22D4 TTYH1 WASF3 ZCCHC18
